Cercopithecine alphaherpesvirus 2 envelope glycoprotein C (gene: UL44)
Homo sapiens, Enrichr library Virus-Host PPI P-HIPSTer 2020

Set type: human proteins that interact, or are predicted to interact, with a virus or viral protein
Resource: http://phipster.org/

Genes (60):
- ICOS (inducible T cell costimulator)
- LILRB2 (leukocyte immunoglobulin like receptor B2)
- B2M (beta-2-microglobulin)
- NECTIN3 (nectin cell adhesion molecule 3)
- HLA-A (major histocompatibility complex, class I, A)
- RAPH1 (Ras association (RalGDS/AF-6) and pleckstrin homology domains 1)
- HLA-H (major histocompatibility complex, class I, H (pseudogene))
- YWHAQ (tyrosine 3-monooxygenase/tryptophan 5-monooxygenase activation protein theta)
- HSPA4 (heat shock protein family A (Hsp70) member 4)
- MPZL3 (myelin protein zero like 3)
- CEACAM16 (CEA cell adhesion molecule 16, tectorial membrane component)
- CRTAM (cytotoxic and regulatory T cell molecule)
- HLA-G (major histocompatibility complex, class I, G)
- STAT1 (signal transducer and activator of transcription 1)
- ITGB1 (integrin subunit beta 1)
- HLA-C (major histocompatibility complex, class I, C)
- KAZALD1 (Kazal type serine peptidase inhibitor domain 1)
- EZR (ezrin)
- BAG3 (BAG cochaperone 3)
- STAT3 (signal transducer and activator of transcription 3)
- PSG5 (pregnancy specific beta-1-glycoprotein 5)
- CADM2 (cell adhesion molecule 2)
- TRGV3 (T cell receptor gamma variable 3)
- SRPK2 (SRSF protein kinase 2)
- TRIB3 (tribbles pseudokinase 3)
- VCAM1 (vascular cell adhesion molecule 1)
- VCPIP1 (valosin containing protein interacting protein 1)
- UBC (ubiquitin C)
- VSTM2B (V-set and transmembrane domain containing 2B)
- ATM (ATM serine/threonine kinase)
- CD7 (CD7 molecule)
- SRC (SRC proto-oncogene, non-receptor tyrosine kinase)
- PFAS (phosphoribosylformylglycinamidine synthase)
- PSMD4 (proteasome 26S subunit ubiquitin receptor, non-ATPase 4)
- YWHAE (tyrosine 3-monooxygenase/tryptophan 5-monooxygenase activation protein epsilon)
- ARHGEF4 (Rho guanine nucleotide exchange factor 4)
- PALLD (palladin, cytoskeletal associated protein)
- YWHAB (tyrosine 3-monooxygenase/tryptophan 5-monooxygenase activation protein beta)
- GRB2 (growth factor receptor bound protein 2)
- FN1 (fibronectin 1)
- YWHAG (tyrosine 3-monooxygenase/tryptophan 5-monooxygenase activation protein gamma)
- KIR3DS1 (killer cell immunoglobulin like receptor, three Ig domains and short cytoplasmic tail 1)
- CD8A (CD8 subunit alpha)
- PSG2 (pregnancy specific beta-1-glycoprotein 2)
- CSNK2A1 (casein kinase 2 alpha 1)
- CDK2 (cyclin dependent kinase 2)
- CD200R1L (CD200 receptor 1 like)
- LILRB1 (leukocyte immunoglobulin like receptor B1)
- HLA-B (major histocompatibility complex, class I, B)
- ESR1 (estrogen receptor 1)
- YWHAH (tyrosine 3-monooxygenase/tryptophan 5-monooxygenase activation protein eta)
- VSTM5 (V-set and transmembrane domain containing 5)
- MSN (moesin)
- VARS1 (valyl-tRNA synthetase 1)
- YWHAZ (tyrosine 3-monooxygenase/tryptophan 5-monooxygenase activation protein zeta)
- SFN (stratifin)
- GSK3B (glycogen synthase kinase 3 beta)
- TRB (T cell receptor beta locus)
- EGFR (epidermal growth factor receptor)
- DTX3 (deltex E3 ubiquitin ligase 3)
